Gene list: Motor Cortex-cluster-SST+ ISX+ Layer 5-6 GABAergic Neuron
Species: Homo sapiens
Database: Enrichr library Azimuth 2023
Set type: marker genes of a cell type
Resource: https://azimuth.hubmapconsortium.org/

Genes (9):
- NR2F2-AS1 (NR2F2 antisense RNA 1)
- PREX2 (phosphatidylinositol-3,4,5-trisphosphate dependent Rac exchange factor 2)
- CSGALNACT1 (chondroitin sulfate N-acetylgalactosaminyltransferase 1)
- DKK2 (dickkopf Wnt signaling pathway inhibitor 2)
- TRPM3 (transient receptor potential cation channel subfamily M member 3)
- SOX6 (SRY-box transcription factor 6)
- GRM7 (glutamate metabotropic receptor 7)
- CNTNAP4 (contactin associated protein family member 4)
- ISX (intestine specific homeobox)
